# brain

Organism: Homo sapiens
Source: Harmonizome dataset Phosphosite Textmining Biological Term Annotations
Set type: biological term
Association: protein-biological term associations by occurrence of biological term in abstracts of publications describing phosphosite on protein
Measurement: association by text-mining

1: The portion of the vertebrate central nervous system that constitutes the organ of thought and neural coordination, includes all the higher nervous centers receiving stimuli from the sense organs and interpreting and correlating them to formulate the motor impulses, is made up of neurons and supporting and nutritive structures, is enclosed within the skull, and is continuous with the spinal cord through the foramen magnum. Also named encephalon. 2: A nervous center in invertebrates comparable in position and function to the vertebrate brain. (BRENDA Tissue and Enzyme Source Ontology, BTO_0000142)

Genes (493):
AAK1, ABL1, ACADVL, ACIN1, ACO2, ADAM12, ADAM22, ADD2, ADRB2, AKT1, AKT1S1, ALDOC, AMPH, ANXA2, ANXA5, APBA2, APEX1, APLP1, APLP2, APOE, APP, APPL1, AQP2, AQP4, ARHGAP33,
ARHGAP35, ARHGDIA, ARPP19, ARPP21, ASIC1, ASIC2, ATF1, ATF2, ATM, ATN1, ATP2B2, BACE1, BAD, BASP1, BCKDHA, BCL2, BCL2L1, BCL2L11, BEX1, BMAL1, BRAF, BRSK1, BRSK2, CABYR, CACNA1B,
CACNA1C, CACNA1D, CACNA1H, CACNG2, CALM1, CALY, CAMK1, CAMK2A, CAMK2B, CAMK2G, CAMK4, CAMKK1, CAMKK2, CASK, CASP9, CCDC88A, CDC20, CDC25B, CDC25C, CDK1, CDK16, CDK5, CDK5R1, CDKL5, CDKN1B,
CEBPA, CFL1, CHAT, CHRM4, CHUK, CLCN3, CLDN5, CLU, CNGB3, CNN1, CNP, COMT, CORO1C, CPEB1, CPLX1, CPLX2, CREB1, CREBBP, CRIP2, CRMP1, CRTC1, CRY1, CRY2, CRYAB, CSF1R,
CSNK1A1, CTNNB1, CTNND2, CXCR4, DAB1, DAB2, DAPK1, DBNL, DCLK1, DCX, DISC1, DIXDC1, DLG2, DLG4, DMTN, DNM1, DNM1L, DNM3, DNMT1, DOCK1, DOCK7, DPYSL2, DPYSL3, DRD3, DYRK1A,
EGFR, EIF2B5, EIF2S1, EIF4EBP1, EIF4EBP2, ELK1, EN2, ENSA, EPHA2, ERBB2, ERBB3, ERMN, ESR1, EZR, FADD, FLNA, FLOT1, FMR1, FOSB, FOXO1, FOXO3, FOXO4, FOXO6, FSCN1, FUS,
FYN, FZR1, GABBR1, GABBR2, GABRA1, GABRA4, GABRB1, GABRB2, GABRB3, GABRG2, GAD1, GAP43, GEM, GFAP, GIT1, GLRB, GMFB, GNA15, GNAZ, GNB1, GOLGA3, GPHN, GPM6A, GRIA1, GRIA2,
GRIA3, GRIA4, GRIK2, GRIN1, GRIN2A, GRIN2B, GRIN2C, GRK5, GRM1, GRM3, GRM5, GSK3A, GSK3B, GYS1, H2AX, H3-3A, HCN2, HCN4, HES1, HSF1, HSPB1, HSPB6, HTR1A, HTR1B, HTRA2,
HTT, ICAM1, INSR, IRS1, ISYNA1, ITPKA, ITPR1, JAK1, JUN, KCNA1, KCNA2, KCNA3, KCNA4, KCNAB2, KCNB1, KCNC3, KCND2, KCNJ16, KCNJ3, KCNJ5, KCNK18, KCNMB4, KCNN1, KCNQ2, KDR,
KHDRBS1, KIDINS220, KRT8, L1CAM, LEPR, LIMK1, LIMK2, LMTK1, LPIN1, LRP1, LRP4, LRRK2, MAG, MAP1B, MAP2, MAP2K1, MAP2K2, MAP2K6, MAP3K5, MAPK1, MAPK10, MAPK11, MAPK14, MAPK3, MAPK8,
MAPK8IP3, MAPK9, MAPKAPK2, MAPKAPK5, MAPT, MARCKS, MARK2, MBP, MECP2, MEF2A, MINK1, MKLN1, MME, MPZ, MSN, MTOR, MYH10, NACC1, NBN, NDE1, NEFH, NEFL, NEFM, NEUROD1, NEUROG2,
NF1, NFASC, NFATC1, NFKB2, NFKBIA, NGFR, NOS1, NOS3, NPHP1, NR3C1, NR4A2, NSF, NTRK1, NTRK2, NUMB, NUMBL, NYAP2, OCLN, OLIG1, OPRK1, OPRM1, PACSIN1, PAG1, PAH, PAK1,
PAK2, PAK5, PAM, PANX2, PARD6A, PARP1, PDCL, PDE4A, PDE4B, PDE5A, PDGFRA, PEA15, PEBP1, PFKFB3, PFKL, PFN1, PHACTR3, PI4KB, PIK3R3, PIN1, PIP5K1C, PITPNA, PITPNB, PKM, PLA2G4A,
PLAU, PLCB1, PLCG1, PLCG2, PLD1, POLR2A, PPP1CA, PPP1R14A, PPP1R14D, PPP1R17, PPP1R1A, PPP1R1B, PPP1R2, PPP1R3F, PPP1R9A, PPP2CA, PRKAA1, PRKACA, PRKCA, PRKCB, PRKCE, PRKCG, PRKCQ, PRKCZ, PRKN,
PSEN1, PSMC5, PTEN, PTK2, PTK2B, PTPN1, PTPN5, PTPRT, PTS, PXN, PYGB, RAB11FIP5, RAB3IP, RAF1, RAP1GAP, RASGRF1, RB1, RCAN1, RDX, RELA, REM1, REM2, RGCC, RGS10, RGS7,
RHEB, RIMS1, RPH3A, RPS19, RPS6, RPS6KA1, RPS6KA2, RPS6KB1, RPTOR, RRAD, RTN4, RYR1, RYR2, SAMSN1, SCG2, SCN1B, SCN2A, SCN5A, SCN8A, SDC2, SDHA, SET, SF1, SGK2, SGK3,
SH3GL2, SH3KBP1, SHC1, SIK2, SIRT1, SLC12A5, SLC12A6, SLC18A2, SLC1A2, SLC24A2, SLITRK1, SMAD1, SMAD5, SMAD9, SMYD2, SMYD3, SNAP23, SNAP25, SNAP91, SNAPIN, SNCA, SNCAIP, SNCB, SNPH, SORBS3,
SORL1, SPRY2, SPTAN1, SPTBN1, SRC, SRCIN1, SRPK2, SRR, SRSF1, STAT1, STAT3, STAT5A, STK11, STK24, STK38, STMN1, STMN2, STX1A, STX1B, STXBP1, SUDS3, SULT4A1, SYN1, SYN2, SYN3,
SYNGAP1, SYP, SYT1, TAB2, TAGLN, TARDBP, TH, THOP1, THRA, TIAM1, TLE1, TOB1, TOM1L1, TP53, TP53BP1, TPD52, TPGS1, TPH1, TPH2, TPPP, TRPC6, TSC1, TSC2, TSPYL2, TUBB,
TUBB2B, TUBB3, TUBB4A, TUBB4B, UNC5C, USP8, VASP, VCP, VDR, VIM, WASF1, WASL, WEE1, WWOX, YAP1, YWHAQ, YWHAZ, ZFHX3
